Gene list: PMC6826838 F7
Species: Homo sapiens
Database: Enrichr library PFOCR Pathways 2023
Study: PMC6826838
Set type: genes read from a pathway figure of a published paper
Resource: https://pfocr.wikipathways.org/

Genes (23):
- BOLL (boule RNA binding protein)
- C2 (complement C2)
- C3 (complement C3)
- C5 (complement C5)
- C7 (complement C7)
- C9 (complement C9)
- CD59 (CD59 molecule (CD59 blood group))
- CD59B
- CPB2 (carboxypeptidase B2)
- CR2 (complement C3d receptor 2)
- CS (citrate synthase)
- F10 (coagulation factor X)
- F11 (coagulation factor XI)
- F12 (coagulation factor XII)
- F5 (coagulation factor V)
- FH (fumarate hydratase)
- FLNB (filamin B)
- ITGAX (integrin subunit alpha X)
- ITGB2 (integrin subunit beta 2)
- PC (pyruvate carboxylase)
- PCX
- TCN1 (transcobalamin 1)
- VWF (von Willebrand factor)
